Organism: Homo sapiens
Source: GeneSigDB
Tissue: Breast
Study organism: Human
Platform: affy_U133Plus2
Source paper: PMID 17409455, TableS31

Genes (53):
ABCB1, AL844908.5, ANKRD44, ARHGAP15, ARHGAP45, ARHGEF6, ARL6IP5, ATM, ATP8A1, ATP8B1, BCL2, CCL19, CD28, CD48, CD79A, CELF2, CHPT1, DOCK2, ENPP2, EVI2A, EVI2B, FBLN5, FLI1, FRZB, GIMAP1,
GIMAP7, GYPC, ICAM2, IKZF1, IL16, INPP5D, IRAG2, IRF8, ISCU, ITM2A, KLHDC1, LMO2, PARM1, PBXIP1, PTPRC, RESF1, RGS5, RHOH, RIPOR2, RUBCNL, SLC25A20, SYNE1, SYNPO2, SYNRG, TLR7,
TNRC6B, XXBAC-BPG246D15.9, ZSCAN18

Signature: Breast_Winter07_67genes
Table S3: The list of down-regulated genes of the hypoxia metagene Merged 2 table header rows to one
